# protein sequestering activity

Organism: Sus scrofa
Source: Gene Ontology annotations
Aspect: molecular function
Evidence codes: IBA biological aspect of ancestor; IEA electronic annotation; ISS sequence or structural similarity

Binding to a protein to prevent it from interacting with other partners or to inhibit its localization to the area of the cell or complex where it is active.

Genes annotated directly (7):
- CD59 (CD59 molecule): enables, ISS
- CLU (clusterin): enables, IEA; ISS
- DZIP1 (DAZ interacting zinc finger protein 1): enables, IBA; IEA
- INHA (inhibin subunit alpha): contributes to, IEA
- INHBA (inhibin subunit beta A): contributes to, IEA
- LAPTM5 (lysosomal protein transmembrane 5): enables, IBA; IEA
- NFKBIA (NFKB inhibitor alpha): enables, ISS; IBA; IEA

Genes annotated directly: enables, IEA (35):
- ZNFX1 (zinc finger NFX1-type containing 1)
- CASTOR1 (cytosolic arginine sensor for mTORC1 subunit 1)
- TMC8 (transmembrane channel like 8)
- SNCA (synuclein alpha)
- TARBP2 (TARBP2 subunit of RISC loading complex)
- CTNND1 (catenin delta 1)
- NCK1 (NCK adaptor protein 1)
- MGRN1 (mahogunin ring finger 1)
- SEC14L1 (SEC14 like lipid binding 1)
- IMPACT (impact RWD domain protein)
- INSIG1 (insulin induced gene 1)
- NBL1 (NBL1, DAN family BMP antagonist)
- PDCD5 (programmed cell death 5)
- GREM1 (gremlin 1, DAN family BMP antagonist)
- HSPA5 (heat shock protein family A (Hsp70) member 5)
- SQSTM1 (sequestosome 1)
- CER1 (cerberus 1, DAN family BMP antagonist)
- PLIN1 (perilipin 1)
- SAG (S-antigen visual arrestin)
- SUFU (SUFU negative regulator of hedgehog signaling)
- SMO (smoothened, frizzled class receptor)
- KIFBP (kinesin family binding protein)
- UPF3A (UPF3A regulator of nonsense mediated mRNA decay)
- BRAP (BRCA1 associated protein)
- ZDHHC18 (zinc finger DHHC-type palmitoyltransferase 18)
- YWHAZ (tyrosine 3-monooxygenase/tryptophan 5-monooxygenase activation protein zeta)
- DDX56 (DEAD-box helicase 56)
- INSIG2 (insulin induced gene 2)
- LRRC15 (leucine rich repeat containing 15)
- SMAD6 (SMAD family member 6)
- SRI (sorcin)
- MDFI (MyoD family inhibitor)
- CDKN1A (cyclin dependent kinase inhibitor 1A)
- VOPP1 (VOPP1 WW domain binding protein)
- SESN2 (sestrin 2)

Genes annotated directly: enables, IBA (6):
- FRMD1 (FERM domain containing 1)
- FRMD6 (FERM domain containing 6)
- NFKBIE (NFKB inhibitor epsilon)
- TMSB15C (thymosin beta 15C)
- TMSB4X (thymosin beta 4 X-linked)
- Z4YP56

Identifier: GO:0140311
Parent terms: is a molecular sequestering activity
